Transcription factor: Erg (ETS transcription factor)
Species: Mus musculus
Database: DoRothEA
Confidence scale: A (highest, curated) to E (lowest, predicted from motifs or co-expression)

Confidence A, negative mode of regulation (2):
- Fgf2 (fibroblast growth factor 2)
- Icam1 (intercellular adhesion molecule 1)

Confidence A, positive mode of regulation (11):
- Mmp9 (matrix metallopeptidase 9)
- Vim (vimentin)
- Tmprss2 (transmembrane protease, serine 2)
- Hmox1 (heme oxygenase 1)
- Mmp3 (matrix metallopeptidase 3)
- Icam2 (intercellular adhesion molecule 2)
- Vwf (Von Willebrand factor)
- Mmp10 (matrix metallopeptidase 10)
- Eng (endoglin)
- Cdh5 (cadherin 5)
- Nos3 (nitric oxide synthase 3, endothelial cell)
